CSNK1E
Homo sapiens, Enrichr library KEA 2015

Set type: substrates of a kinase
Resource: http://amp.pharm.mssm.edu/Enrichr

Genes (128):
CTNND1, DKC1, MGP, CSNK1E, PER2, EIF2B5, DLGAP1, BRD3, CLIP1, HTATSF1, HOXB6, KIF1B, EIF4B, CDC16, CAMK2A, CHEK2, MYL9, TP53, STK4, KRT8, NACA, TAF3, HDAC1, THRAP3, SRRM2,
KIF21A, HSP90AA1, CTNNB1, SRRM1, EIF3B, LRP6, EIF4EBP1, EPB41L3, G3BP1, ANK2, SAFB2, DVL2, SF3B2, ATN1, CDC34, MYB, DMTN, PKP3, AVEN, SHANK2, SNAI1, CTNNA2, CHMP3, USP34, PTPRC,
BID, DNMT1, PURB, NDRG1, VIPAS39, LGALS3, PPIG, BSN, ERCC5, CDK5, RTN4, PER3, EIF5B, SLC39A7, NFATC3, EIF5, CASQ2, SEMA5A, ROCK2, APC, RPS6KA3, SLC18A2, ABCF1, HSP90AB1, MFAP1,
CDH1, AHNAK, PPP1R1B, DDX24, CHRM2, OSBP, PKN2, PRKAR2A, EEF2, SNN, HDAC2, VPS72, TOP2B, RRP12, CEP41, AP3B2, GTF2A1, DVL1, SMARCA2, NFKB2, IGFBP1, OCLN, YWHAQ, DDX21, FPR1,
YWHAZ, MAP1B, NPR2, PAK2, PER1, SYNRG, SMN1, BAZ1B, ZBED3, TCOF1, PSEN2, NEFL, ITIH2, PGRMC1, GTSE1, NEFM, PDAP1, SCAF11, TJP2, NPM1, MAX, PRP4K, DLGAP2, HDGF, PALM,
TFIP11, RIMS1, FGA
